# DENILEUKIN DIFTITOX

Organism: Homo sapiens
Source: DGIdb

Targets (6):
- EEF2 (eukaryotic translation elongation factor 2): inhibitor; ChEMBL
- IL12RB1 (interleukin 12 receptor subunit beta 1): TdgClinicalTrial
- IL12RB2 (interleukin 12 receptor subunit beta 2): TdgClinicalTrial
- IL2RA (interleukin 2 receptor subunit alpha): binder; ChEMBL, FDA, PharmGKB, TEND, TTD
- IL2RB (interleukin 2 receptor subunit beta): binder; ChEMBL, TEND
- IL2RG (interleukin 2 receptor subunit gamma): binder; ChEMBL, TEND
